positive regulation of long-term synaptic depression
Rattus norvegicus, Gene Ontology annotations

Any process that activates or increases the frequency, rate or extent of long term synaptic depression.

Identifier: GO:1900454
Synonyms: positive regulation of long term synaptic depression; up regulation of long term synaptic depression; up-regulation of long term synaptic depression; upregulation of long term synaptic depression
Parent terms: is a positive regulation of biological process; is a regulation of long-term synaptic depression
Regulates: positively regulates long-term synaptic depression
Aspect: biological process
Evidence codes: IEA electronic annotation; IMP mutant phenotype; ISO sequence orthology; ISS sequence or structural similarity; NAS non-traceable author statement

Genes annotated directly (13):
- Adcy8 (adenylate cyclase 8): involved in, ISS; ISO
- App (amyloid beta precursor protein): involved in, ISO
- Cbln1 (cerebellin 1 precursor): involved in, IEA; ISO
- Fmr1 (fragile X messenger ribonucleoprotein 1): involved in, IMP PMID:28894415
- Gnal (G protein subunit alpha L): involved in, IMP PMID:31678405
- Grid2 (glutamate ionotropic receptor delta type subunit 2): involved in, IEA; ISO
- Iqsec2 (IQ motif and Sec7 domain ArfGEF 2): involved in, IMP PMID:27009485
- Kcnb1 (potassium voltage-gated channel subfamily B member 1): involved in, ISS; IEA; ISO
- Mapt (microtubule-associated protein tau): involved in, IMP PMID:24298146
- Ntrk2 (neurotrophic receptor tyrosine kinase 2): involved in, IMP PMID:31329835
- Pirb (paired Ig-like receptor B): involved in, ISO
- Ppp1r9a (protein phosphatase 1, regulatory subunit 9A): involved in, IMP PMID:16899074
- Stau2 (staufen double-stranded RNA binding protein 2): involved in, IMP PMID:21508097

Complexes and other annotated entities (4):
- Amyloid-beta protein 40/42 complex: involved in, NAS PMID:18568035
- Amyloid-beta protein 40 oligomeric complex: involved in, NAS PMID:19242475
- Amyloid-beta protein 42 oligomeric complex: involved in, NAS PMID:19242475
- Amyloid-beta protein 40/42 oligomeric complex: involved in, NAS PMID:19242475
